Organism: Saccharomyces cerevisiae S288C
Source: Gene Ontology annotations
Aspect: cellular component
Evidence codes: IDA direct assay; IEA electronic annotation; IMP mutant phenotype; IPI physical interaction; NAS non-traceable author statement

Genes annotated directly (15):
- GIN4 (protein kinase GIN4): is active in, IDA PMID:38448162
- HSL7 (protein arginine N-methyltransferase): located in, IDA PMID:10490648; IDA PMID:27053666; IMP PMID:27053666
- SYP1 (Syp1p): located in, IDA PMID:26179915
- SHS1 (septin SHS1): located in, NAS PMID:12665577; IDA PMID:17603111
- HOF1 (formin-binding protein HOF1): located in, IDA PMID:21498574; IDA PMID:23468521; IDA PMID:24451263; IDA PMID:9864366
- ELM1 (serine/threonine protein kinase ELM1): located in, IDA PMID:27053666; IMP PMID:27053666
- BNI5 (Bni5p): located in, IDA PMID:12215547
- CDC11 (septin CDC11): located in, NAS PMID:12665577; IDA PMID:1934633
- UTR2 (chitin transglycosylase UTR2): located in, IDA PMID:12045225
- AXL2 (Axl2p): located in, IDA PMID:8846915
- HSL1 (protein kinase HSL1): located in, IDA PMID:27053666; IDA PMID:9925642; IPI with CDC3 PMID:9925642
- CDC12 (septin CDC12): located in, NAS PMID:12665577; IDA PMID:3316985
- CDC3 (septin CDC3): located in, NAS PMID:12665577; IDA PMID:1993729
- CDC10 (septin CDC10): located in, NAS PMID:12665577; IDA PMID:31990274; IDA PMID:9884239; IEA
- SNF1 (AMP-activated serine/threonine-protein kinase catalytic subunit SNF1): located in, IDA PMID:29643469

Complexes and other annotated entities (1):
- Septin complex: located in, NAS PMID:12665577

Further genes annotated to more specific terms (1):
NAP1

GO term: cellular bud neck septin ring
A ring-shaped structure that forms at the site of cytokinesis in the bud neck of a budding cell; composed of members of the conserved family of filament forming proteins called septins as well as septin-associated proteins. In S. cerevisiae, this structure forms at the time of bud emergence and the septins show a high rate of exchange.
Identifier: GO:0000144
Parent terms: is a cellular bud neck septin structure; is a septin ring; is a cleavage apparatus septin structure
Child terms with annotated genes: Gin4 complex (8)
